TNFRSF11A
Homo sapiens, Harmonizome dataset Pathway Commons Protein-Protein Interactions

tumor necrosis factor receptor superfamily, member 11a, NFKB activator. The protein encoded by this gene is a member of the TNF-receptor superfamily. This receptors can interact with various TRAF family proteins, through which this receptor induces the activation of NF-kappa B and MAPK8/JNK. This receptor and its ligand are important regulators of the interaction between T cells and dendritic cells. This receptor is also an essential mediator for osteoclast and lymph node development. Mutations at this locus have been associated with familial expansile osteolysis, autosomal recessive osteopetrosis, and Paget disease of bone. Alternatively spliced transcript variants have been described for this locus. [provided by RefSeq, Aug 2012] (NCBI Entrez Gene Database, 8792)

Link: http://www.ncbi.nlm.nih.gov/gene/8792
Set type: interacting protein
Association: protein-protein associations from low-throughput or high-throughput protein-protein interaction data
Measurement: association by data aggregation

Genes (15):
TRAF5, TRAF6, MAP3K7, TRAF1, SRC, GAB2, TMPRSS15, TRAF2, CBLB, TNFSF11, CBL, SP1, FHL2, TRAF3, TAB2
